Gene set: somite 6
Species: Danio rerio
Database: FishEnrichr library Phenotype GeneRIF
Set type: genes linked to the term through PubMed papers that mention both

Genes (15):
aqp8a.1, crebbp, dre-mir-20a, egfl6, mespba, mmp11a, mmp11b, pax7a, pax7b, pou5f3, ripply1, tbx16l, vsx1, wwtr1, yap1
